Organism: Sus scrofa
Source: Gene Ontology annotations
Aspect: biological process
Evidence codes: IEA electronic annotation

Genes annotated directly (1):
- ME3 (malic enzyme 3): involved in, IEA

GO term: cerebellum vasculature morphogenesis
The process in which the vasculature of the cerebellum is generated and organized.
Identifier: GO:0061301
Parent terms: is a anatomical structure morphogenesis; part of cerebellum development; part of cerebellum vasculature development
